Set: glycerol-3-phosphate metabolic process
Species: Homo sapiens
Database: Harmonizome dataset GO Biological Process Annotations 2025
Description: The chemical reactions and pathways involving glycerol-3-phosphate, a phosphoric monoester of glycerol. (Gene Ontology, GO_0006072)
Link: http://amigo.geneontology.org/amigo/term/GO:0006072
Set type: biological process
Association: gene-biological process associations from curated gene annotations
Measurement: association by literature curation

Genes (7):
GK, GK2, GK3, GK5, GPAT2, GPD1, GPD2
